GO0030851 granulocyte differentiation
Mus musculus, miEAA, miRWalk GO mature

microRNAs (5):
mmu-miR-126a-3p, mmu-miR-126a-5p, mmu-miR-425-5p, mmu-miR-15a-5p, mmu-miR-155-5p
